Organism: Homo sapiens
Source: Harmonizome dataset GO Biological Process Annotations 2015
Set type: biological process

Genes (11):
- AADAT (aminoadipate aminotransferase)
- ACMSD (aminocarboxymuconate semialdehyde decarboxylase)
- AFMID (arylformamidase)
- HAAO (3-hydroxyanthranilate 3,4-dioxygenase)
- IDO1 (indoleamine 2,3-dioxygenase 1)
- IDO2 (indoleamine 2,3-dioxygenase 2)
- KMO (kynurenine 3-monooxygenase)
- KYAT1 (kynurenine aminotransferase 1)
- KYAT3 (kynurenine aminotransferase 3)
- KYNU (kynureninase)
- TDO2 (tryptophan 2,3-dioxygenase)

Gene list: indolalkylamine catabolic process
The chemical reactions and pathways resulting in the breakdown of indolalkylamines, indole or indole derivatives containing a primary, secondary, or tertiary amine group. (Gene Ontology, GO_0046218)
Link: http://amigo.geneontology.org/amigo/term/GO:0046218
